Gene list: conductive hearing impairment
Species: Homo sapiens
Database: Harmonizome dataset HPO Gene-Disease Associations
Description: An abnormality of vibrational conductance of sound to the inner ear leading to impairment of sensory perception of sound. (Human Phenotype Ontology, HP_0000405)
Link: http://compbio.charite.de/hpoweb/showterm?id=HP:0000405
Set type: phenotype
Association: gene-phenotype associations by mapping disease genes to disease phenotypes
Measurement: association by data aggregation

Genes (156):
MEOX1 SIX1 ACVR1 SEMA3E CHRNG GSC FGF10 PRCD OFD1 FLNA POR CA4 HDAC8 TBX22 RP9 PRPF8 PROM1 ARL6 SRCAP PRDM16 EXT1 CRX ANKH PCARE SQSTM1
FREM2 RBP3 POLR1C EDN1 IMPG2 PRRX1 GDF5 CNGB1 GUCA1B SKI LRAT COL11A2 GABRD SAG KMT2D AMER1 ARL2BP PTPN22 CLRN1 CERKL PAX1 PIGL NSD1 TRPS1 SOST
KCNAB2 CFAP418 ZBTB20 PTCH1 FRAS1 DHDDS NEK2 NIPBL SMC1A PGM3 TNFRSF11A FAM20C MAK PRPH2 SC5D FAM161A GDF6 PORCN B3GLCT GJA1 SMC3 SALL4 KLHL7 IDH3B RAB23
NRL TUB PDE6B KDM6A TTC8 GRIP1 MASP1 RLBP1 SNRNP200 POU3F4 NOG HOXA2 KIZ EYS FLII PRDM5 CCBE1 USH2A FAT4 FLNB TFAP2A DHODH RP1 FGF9 NFIX
GATA1 SLC7A14 HDAC4 FGFR3 RAI1 SEMA4A TCOF1 ABCA4 IGBP1 CRB1 PRPF6 IMPDH1 TCTN3 RDH12 CNGA1 ALX3 FBN1 PRPF31 ZNF513 PRPF3 FSCN2 RHO POLR1D PDE6A BEST1
RAD21 RPE65 SLITRK6 SF3B4 TULP1 MERTK DCHS1 TWIST1 RP2 ERF CHD7 SDHD PRPF4 RPGR ROM1 COL2A1 TOPORS RGR SPATA7 NR2E3 LRP5 FGFR2 TP63 ZNF469 RECQL4
DNAI1 PDE6G EYA1 EFTUD2 CDHR1 NOTCH2
